Organism: Homo sapiens
Source: DSigDB
Evidence: approved drug, PubChem bioassay activity

Targets (16):
- CYP2C19 (cytochrome P450 family 2 subfamily C member 19)
- CYP3A4 (cytochrome P450 family 3 subfamily A member 4)
- CYP2D6 (cytochrome P450 family 2 subfamily D member 6 (gene/pseudogene))
- STK33 (serine/threonine kinase 33)
- IDH1 (isocitrate dehydrogenase (NADP(+)) 1): Potency 4.1095 uM
- CYP1A2 (cytochrome P450 family 1 subfamily A member 2)
- PPAT (phosphoribosyl pyrophosphate amidotransferase)
- ABCB1 (ATP binding cassette subfamily B member 1)
- AHR (aryl hydrocarbon receptor): AhR Potency (uM) 22.5529 uM; Potency 27.1395 uM
- ATAD5 (ATPase family AAA domain containing 5): Potency 0.2059 uM
- JAK2 (Janus kinase 2)
- TP53 (tumor protein p53): Potency 24.1881 uM; Potency 25.1189 uM; Potency 28.1838 uM; Ratio Potency (uM) 32.2305 uM
- HBB (hemoglobin subunit beta): Potency 0.3162 uM; Potency 1.5849 uM; Potency 1.99526 uM; Potency 2.5119 uM
- TNFRSF10B (TNF receptor superfamily member 10b)
- NFE2L2 (NFE2 like bZIP transcription factor 2): Ratio Potency (uM) 7.52192 uM; Potency 8.412 uM; Ratio Potency (uM) 10.1914 uM; Potency 27.306 uM
- CYP2C9 (cytochrome P450 family 2 subfamily C member 9)

Compound: azathioprine
